Organism: Mus musculus
Source: MSigDB 2026.2.Mm, Mammalian Phenotype Ontology

Members (15):
Abcb4 Alb Cldn12 Dmp1 Enam Enpp1 Jak1 Kl Mir185 Scube3 Slc29a1 Tent5a Tnn Umod Wdr45

Gene list: MP_INCREASED_ALKALINE_PHOSPHATASE_ACTIVITY
greater ability to catalyze the reaction: an orthophosphoric monoester + H2O = an alcohol + phosphate, with an alkaline pH optimum
Exact source: MP:0011584
